Organism: Schizosaccharomyces pombe
Source: Gene Ontology annotations
Aspect: biological process
Evidence codes: EXP inferred from experiment; IBA biological aspect of ancestor; IMP mutant phenotype

Genes annotated directly (3):
- reb1 (RNA polymerase I transcription termination factor/ RNA polymerase II transcription factor Reb1): involved in, IMP PMID:21118960
- swi1: involved in, IMP PMID:15367656; IBA
- swi3: involved in, IMP PMID:15367656; IBA

Shown not to apply (1):
- rtf2 (DNA replication termination factor Rtf2): involved in, EXP PMID:37615341

Further genes annotated to more specific terms (3):
lsd1, mrc1, sap1

GO term: replication fork arrest
Any process that stops, prevents, or reduces the frequency, rate or extent of DNA replication by impeding the progress of the DNA replication fork. Replication fork arrest is one of the 'quality control' processes ensuring that DNA-dependent DNA replication occurs correctly. DNA replication fork arrest during DNA-dependent DNA replication is not known to occur outside of cases where a replication error needs to be prevented or corrected.
Identifier: GO:0043111
Synonyms: negative regulation of DNA replication at replication fork barrier; replication fork blocking; replication fork stalling
Parent terms: is a DNA-templated DNA replication maintenance of fidelity; is a negative regulation of DNA-templated DNA replication
Child terms with annotated genes: replication fork arrest at mating type locus (4); replication fork arrest at rDNA repeats (3); replication fork arrest involved in DNA replication termination (1); replication fork arrest at tRNA locus (1)
